Organism: Homo sapiens
Source: Enrichr library Rare Diseases AutoRIF ARCHS4 Predictions
Set type: genes associated with a disease
Resource: https://amp.pharm.mssm.edu/geneshot/

Genes (200):
CLPTM1, PGAM5, FLNB, RCC2, STRN4, INTS1, MCM2, PFAS, PRPF8, PPP1R14B, GDF3, NACC1, SHC1, ZNF598, NOC2L, FASTKD4, GANAB, VCP, TTLL12, HP, NECTIN2, SLC52A2, WDR62, SEC61A1, MTOR,
SLC4A2, SH3GL1, SNRPB, RANGAP1, TRIM28, LMNB2, ENTR1, KLRG2, BSG, AKT1S1, NPLOC4, FGA, SND1, MOGS, LRRC59, SCRIB, LSR, MUC22, CHTF18, SLC1A5, KIFC1, ISOC2, EIF3B, DHCR7, EPHA2,
CNOT3, ELAC2, HPX, NDOR1, FGB, UGT1A4, SNRPA, ATAD3A, PAH, SLC27A4, NLRP7, POLRMT, SLC22A1, PPRC1, CLUH, POLD1, PRPF19, NSUN2, FGF4, HCFC1, SCAF1, NCLN, PKM, REXO1, ALPG,
SLC39A14, SYMPK, PRMT1, LRP5, CYP2C9, PIEZO1, IPO4, GALNT2, DDX54, CHERP, IQGAP3, PLG, TEAD4, FARSA, PHRF1, TRAP1, PFKP, CARM1, ATP13A1, FGG, SURF4, TICRR, HNRNPAB, KHSRP, GCN1,
AC007325.2, KLF16, TOMM40, NELFB, MUC7, U2AF2, BAX, PDIA4, PLEKHG4, CD320, CPB2, GATAD2A, CERS2, SENP3, PSMD3, SLC7A1, HNRNPL, FOXM1, PRRC2A, TRAF7, ADRM1, RTEL1, ACTN1, LONP1, VARS1,
TONSL, GYS2, MYBL2, HGS, TAF6, AHCY, CRNN, HSF1, EPHB4, RRP7A, FBXL19, RPL8, NOL6, NUP188, DHX37, VTN, CDC37, STIP1, TRMT61A, EIF4G1, PRKCSH, IRAK1, UBE2S, ITIH1, SHMT1,
EMC1, ERF, SHMT2, PES1, MAT1A, AGXT, PTBP1, SLC3A2, SACK1G, TBCD, SLCO1B1, MRPL4, MYO19, POLE, C6orf132, E2F1, ANGPTL3, EIF3C, SLC7A5, WDR5, UNC45A, AP3D1, SMG5, AMDHD1, KLK13,
COL18A1, MUC21, INF2, MYBBP1A, TKT, CDC42EP1, HYOU1, F9, SPRR3, THOP1, SMPD4, KRT78, ACTN4, BCAR1, GIPC1, MEN1, INCENP, TCOF1, CYP4A11, ESPL1, USP5, HPR, ATAD3B, HAO1, EIF5A

Gene list: Prinzmetal's variant angina
